Set: dorsal/ventral pattern formation
Species: Homo sapiens
Database: Harmonizome dataset GO Biological Process Annotations 2015
Description: The regionalization process in which the areas along the dorsal/ventral axis are established that will lead to differences in cell differentiation. The dorsal/ventral axis is defined by a line that runs orthogonal to both the anterior/posterior and left/right axes. The dorsal end is defined by the upper or back side of an organism. The ventral end is defined by the lower or front side of an organism. (Gene Ontology, GO_0009953)
Link: http://amigo.geneontology.org/amigo/term/GO:0009953
Set type: biological process

Genes (63):
TGIF1, PAX7, PSEN2, GREM2, RAB23, TCTN1, LRP4, NKX2-1, DUSP6, HOXB2, OVOL2, SMO, LHX1, LMX1B, WNT7A, OTX2, FOXA2, SIX3, BMPR1B, LHX2, EDN1, PROP1, FBXL15, FKBP8, FGF8,
SP8, DISP1, ARL13B, GLI2, EN1, WNT3A, APC, INTU, HOXA11, IFT52, PAX6, WNT8B, DYNC2H1, GLI3, HOXD11, GREM1, GSX2, PTCH1, GLI1, MNX1, AIDA, FUZ, TBX20, FOXA1, SHH,
IFT172, BMP4, HOXA2, HHIP, PSEN1, NOTO, IFT88, GAS1, NOG, TTC21B, DSCAML1, CER1, GSC
